PMC10361959-41419 2023 5985 MOESM1 ESM.pdf-1619-ENSG00000083838 ZNF446
Homo sapiens, Enrichr library Rummagene transcription factors

Study: PMC10361959
Set type: gene sets mined from supplementary tables of open-access papers
Resource: https://rummagene.com/

Genes (18):
- PIK3C2B (phosphatidylinositol-4-phosphate 3-kinase catalytic subunit type 2 beta)
- MED28 (mediator complex subunit 28)
- WWP2 (WW domain containing E3 ubiquitin protein ligase 2)
- SH3PXD2A (SH3 and PX domains 2A)
- MAST1 (microtubule associated serine/threonine kinase 1)
- FBXO48 (F-box protein 48)
- LPGAT1 (lysophosphatidylglycerol acyltransferase 1)
- REEP1 (receptor accessory protein 1)
- COQ8A (coenzyme Q8A)
- SMAD6 (SMAD family member 6)
- DOC2A (double C2 domain alpha)
- NEK11 (NIMA related kinase 11)
- CCDC159 (coiled-coil domain containing 159)
- RHBDL1 (rhomboid like 1)
- PNPLA7 (patatin like domain 7, lysophospholipase)
- GEN1 (GEN1 structure-specific endonuclease)
- CD109 (CD109 molecule)
- PSENEN (presenilin enhancer, gamma-secretase subunit)
